Organism: Homo sapiens
Source: ChEA3, Enrichr query co-occurrence library
Content: the 300 genes that most often appear with the factor in gene lists submitted for enrichment analysis

Co-occurring genes (299):
FOS, CEBPB, BHLHE40, EGR1, DDIT4, ATF3, PXDN, CDKN1A, NUPR1, TRIB3, HOOK2, CHAC1, GADD45B, FOSL2, DUSP12, NCOA3, THBS1, ASNS, VEGFA, NFIL3, VSIG2, DDR2, KLF4, ERRFI1, SGK1,
TSC22D3, DUSP6, ICAM1, SLC7A11, SOCS3, IER3, SLC7A5, CCN2, JUN, DLEC1, GDF15, HMOX1, PPP1R15A, ITM2C, RHOB, PSAT1, GADD45A, MTHFD2, HERPUD1, PHGDH, JUNB, TINAGL1, PCK2, PFKFB3, VIM,
DDIT3, NDRG1, ADM, CEBPD, ID3, NIBAN1, KLF6, EMP1, SERPINB8, PHLDA1, SERPINE1, CCN1, NFKBIA, AURKB, NR4A1, TNFAIP3, TGFBI, ID2, MYC, TRIB1, BCL6, GPT2, ATF4, ANXA1, ID1,
LRIG1, PTGS2, PRNP, ZFP36L1, GSN, TXNIP, KLF2, KLF9, PLPPR3, EGR2, SESN2, STC2, HOOK1, TNFAIP2, PLAUR, AHNAK, SLC1A4, DUSP4, ETS2, CD44, ANXA2, CCL2, S100A10, CITED2, MAFF,
LONP1, CCND2, BTG2, LGALS1, PLAU, LITAF, DUSP5, ETS1, TGM2, SDC4, DPYSL2, TNFRSF12A, SERPINH1, TIMP3, CSRNP1, PDGFB, IRF1, HBEGF, ANXA3, LPAR1, PMEPA1, SMAD3, RGS2, CCND1, LGALS3,
TIMP2, HHAT, IRS2, MT2A, SMAD7, IFITM3, SERPINE2, BASP1, EPAS1, LMNA, PXMP2, ZFP36, LIF, CD9, PLPP3, POLR1G, HECA, SLC1A5, SULF2, COL1A1, SLC2A3, FSTL1, CREB5, UPP1, CLU,
SMIM29, FADS1, GLIPR2, IGFBP4, SLC6A9, CELSR1, RND3, PRDM1, CXCL2, S100A6, COL5A1, COL4A2, IFRD1, STAT1, MGLL, TAGLN, RPS6KA2, TNC, SLC2A1, PTP4A3, FHL2, PLK2, FN1, ASS1, CYP1B1,
SLC3A2, ACTN1, VLDLR, HTRA1, CXCR4, CSF1, PKN1, MAFB, CEBPA, SPARC, IGFBP5, CSRP1, PRKCSH, GATD3, MAP3K8, TRAF3, EPHA2, NEDD9, IRF8, HSPB1, GRB10, C3, EDN1, NFKBIZ, PGAP3,
EIF4EBP1, ABCA1, F2R, SOX4, RAB31, PMAIP1, BCL3, FTH1, MRTFA, CXCL10, EFNA2, CRISPLD2, ARID5B, IER5, C1D, CAVIN1, CSTB, SLC7A1, TNS3, CAV1, CLIC4, UNC5B, DNPEP, GBP2, DHRS3,
AMOTL2, ADAMTS1, CRIM1, FKBP5, TNS1, RUNX2, ETV5, NFKB1, STAT3, ARHGEF2, IFIT2, RCAN1, CXXC1, MYOF, ZYX, CDC42EP3, CNTN1, P4HA2, IFIT3, MLF2, FYN, SYNPO, CKB, PDPK1, NOTCH1,
ZCCHC24, FSCN1, GADD45G, LFNG, PDE4B, NRP1, SLC16A3, FOXO1, ARL4C, IL1R1, THBD, SLC38A1, VDR, EZR, CNN2, VCL, RUNX1, FLNB, ENC1, OLFML3, TGFBR2, SORL1, NID1, BCAT1, KLF10,
MXD1, CEBPG, AKAP12, JUND, PCDHB16, SAMD4A, INSIG1, RHOU, DAB2, NR4A2, APOE, CPEB4, PDLIM7, LOXL2, SMAD6, KDM6B, SEMA4A, AXL, LHFPL2, CEMIP2, GC, S100A11, SPSB1, PTGER4

Transcription factor: JDP2 (Jun dimerization protein 2)
